Organism: Homo sapiens
Source: miEAA, GO Annotations indirect mature

microRNAs (18):
- hsa-miR-199a-3p
- hsa-miR-199b-3p
- hsa-miR-222-5p
- hsa-miR-3129-5p
- hsa-miR-323a-3p
- hsa-miR-335-5p
- hsa-miR-3929
- hsa-miR-4477b
- hsa-miR-4478
- hsa-miR-4496
- hsa-miR-488-3p
- hsa-miR-500a-5p
- hsa-miR-5088-3p
- hsa-miR-651-3p
- hsa-miR-6762-3p
- hsa-miR-6806-5p
- hsa-miR-93-3p
- hsa-miR-936

microRNA set: netrin receptor activity (GO:0005042)
